SF268
Homo sapiens, Harmonizome dataset BioGPS Cell Line Gene Expression Profiles

Set type: cell line
Association: gene-cell line associations by differential expression of gene across cell lines
Measurement: gene expression by microarray

High expression (351):
NGF, AMPH, PLCB2, BIRC2, KMT2A, C2CD2L, CBL, EIF3F, HINFP, RGS7, AASS, NKX2-8, JHY, NPAT, CD177, AGTR1, EN1, PPP4R4, PDGFRL, CPA3, VPS11, BIRC3, THY1, HYOU1, GBX2,
SERPINB7, ARCN1, CUL5, TMEM123, RPS25, DPAGT1, EXPH5, DDX10, YAP1, ACAT1, TRAPPC4, DCUN1D2, H2AX, DDX24, HMBS, SLC35F2, KCTD9, ATM, LOC157562, CENPI, NLRX1, DNAJC6, ZNF492, ABL2, DRC9,
CYP26B1, NTF3, KRT33A, JAM2, HSD11B1, IL7R, KRT34, CSF2, SYNDIG1, ADAMTS6, COPB1, PHLDB1, SLC37A4, NR2C2, ACOT9, WWC2, ABI2, PAX6, GRAMD2B, IFT46, GRM1, MICA, ARK2N, CREB1, ABCC9,
KCNK2, NPPB, MAMLD1, FGF1, MTMR12, SCN9A, WNT5B, NFIX, FLRT2, NECTIN1, F7, AOX1, LRRN3, HOXB9, TCP11L1, CYTH3, DEAF1, SEC14L1, DUSP8, HSD17B12, CTSC, PTX3, BAG5, GNB1, STC2,
DYNC1H1, TMEM47, JAK3, SKP2, PPP2R3B, EPB41L5, ZNF430, CD151, DUSP14, RIC8A, KLC1, KCNJ14, PPP2R2B, GPATCH2L, PRR5L, STXBP6, RWDD2A, GPR176, PSG2, MEOX1, DYNC2H1, DNASE1L3, ZNF804A, RPS6KA6, SERPINB2,
KLF12, KLHL36, KLHL7, TRAF3, FGFR1, PARVA, FTSJ1, NBPF10, ZNF354A, HSP90B1, C11orf58, SCD5, MTA1, ILK, ITFG2, P4HB, PHTF2, POLR2L, KIF18A, PAPOLA, HSPA5, MYO1C, RAF1, GMEB1, CUL4B,
HBEGF, IPO8, IL1A, PCLO, ST6GALNAC5, PSG5, MTNAP1, REPS2, PAX9, PTPN14, EDIL3, MARK3, PANX1, TSPAN4, PIK3C2A, DENND5A, TP53, ABCA7, HLX, DGKB, LILRB4, MATN2, APIP, VEGFC, PIK3CD,
ARRB2, DLG1, IL24, GADD45A, YWHAE, ACTG1, CXCL8, PPP1R15A, MIS12, CLPB, POLR3G, QSOX1, KDR, GGA3, PIP5K1A, PARD6A, MARCHF3, NRG1, ART1, SNCAIP, CTNND2, ITGB2, APPL2, QKI, ELK1,
SLC38A4, ZXDB, STK25, CDC5L, TGFB2, EIF5, ATP13A3, AKT1, HRAS, NSD2, ARHGAP35, SORT1, ADM, FUT5, PVR, MELK, SNAPC1, GLRX5, BMAL2, C1QTNF1, SYDE1, HCCS, FEZ2, NRXN2, CPA4,
FZD2, ASXL1, BCAT1, XRCC3, PIMREG, MICAL2, DDAH1, MYO7A, CNTFR, DENND2A, SEC13, CHRNB1, EFS, GABRA5, SLC24A3, CDK5R2, PSG6, EYA2, PSG4, PSG7, NKX2-1, ARNT2, RWDD1, UBR7, UTRN,
RRAS2, DUSP26, KCTD20, AP2A2, PNPLA2, EVL, TWSG1, TRAF6, CMKLR2, UBE2A, ECE1, S1PR1, BMPR2, OXSR1, TEAD1, OPHN1, WDR76, DKK3, SAE1, CYP2W1, DSTNP2, EXT2, TRIO, WEE1, OLR1,
USP47, CADM1, LOC283683, PPFIBP1, PRSS12, ZMAT4, ULBP2, SEMA5A, PSG9, FOXG1, TMEM40, MAP3K7CL, HAND1, ETS1, SERPINE1, NR3C2, DMD, GFRA1, CDC42BPB, SOD2, IL6ST, BTG3, NPY6RP, SETD3, API5,
RELB, FAM111A, LIMA1, LRRFIP2, SERPINB8, STIM1, FAM20B, SUPT3H, NDEL1, PEX10, MARCKS, RPS13, FLT3LG, MYL12A, PANK4, CFAP69, FOXK2, SRR, IGFBP5, OXTR, TTLL7, TNFRSF11B, BST1, TMSB15A, WDR25,
RPS4Y1, MAB21L1, TRMT2B, SLC16A2, ZNF93, SLC12A8, FADS3, SEPTIN10, PIM1, CDCA4, MAGEH1, SWAP70, SEPTIN11, RPLP2, CITED2, FOXN3, CYP2D6, ABHD17B, TULP3, SLC7A1, ELOVL2, BUB1, ADARB1, RBBP9, SRGN,
TALDO1

Low expression (289):
GTF2E1 UBA5 PTGDS TCTN1 RPL34 CUX1 ZMIZ1 RPUSD2 FAM53B ATP5ME ACP1 NXT2 EI24 DNAJC12 NDUFB5 GIN1 APOBEC3C GATD3 DCP1A SCAMP5 COX6C FASTKD1 ARID4A ZNF329 RBM26
TASP1 MRPL22 UBE2B RNASEH1 BAK1 NDOR1 APOC1 SETD1B SGK2 ATAT1 LUZP1 MBOAT2 UQCRB RNF13 NDUFB4 PLA2G6 BRAP CNNM4 CDX2 PCGF3 UGGT2 ISCU ARID3B EEIG1 E2F6
PUS3 PEX2 GAK CDIPT IFI30 ZNF200 POLDIP2 ATP5PO SLC38A7 LZTS3 ZCCHC10 ITPR3 METTL8 CCDC51 RAP1GAP KCNN1 MCM3AP-AS1 KCNC1 FZD6 TMEM183A CFAP298 PIGG AHDC1 TAF1C SNAPC3
WDR82 SLAMF7 APOBEC3B ZSCAN31 ZNF274 CHST5 FTSJ3 RPS6 ST13 TLK1 ANAPC13 PCTP PDCD10 PARN OARD1 CHD4 GSTK1 MRPL40 FBXO46 ZNF862 NHLRC2 DYNC2LI1 SVIL NBN NECAB3
ETFB RPS7 HMCES ADI1 USP12 ZFYVE26 RANBP6 DRP2 TNS2 RMDN1 ST3GAL4 ZC3H12A SSBP3 HTT KAT6B TP53TG1 TRIM13 PIGB ATR UFC1 TYW1 ARMH3 ERAP1 TACO1 SNAPC4
GALE MLXIP PALB2 ARL5A SETD1A ALG3 FBXL14 SMOX CTAGE9 BAZ2B PRR13 ATXN7L3B PIGP NCOA2 OPA1 ZNF574 NDUFC1 NEMF RPS24 RAB35 MBD4 COX17 UBR5 ZNF324B CHAD
URM1 SLC35F6 NFS1 NAA50 RBM12B RNFT1 COXFA4 RNF7 DGCR2 TMEM184C MAST3 SURF1 H2BC6 TMEM164 CLDN15 RFXANK CA14 TRADD ID1 R3HDM1 MNT SNAPC5 RPS27 VPS52 BECN1
TTLL1 TGDS SKP1 TMEM186 NCK1 SH3BP2 ADAMTS12 CSTF2T MAPKBP1 COQ9 SOX21 LOC100506469 JADE2 KBTBD11 SPCS1 SEPTIN9 CRTC1 BRD8 MED4 NPM3 KLF10 CNBP COX5B NSA2 CDC23
MAP2K6 SLTM DCUN1D1 PCF11 MGRN1 RPS12 CPT2 ZSCAN32 DECR2 RITA1 AP3S2 RNF167 NIPAL2 GDPD5 VPS8 RWDD3 ORAI3 UQCR10 DCP2 MTR HOXD10 NIPA2 SULT1A1 PCYT1A RAB11FIP2
HNRNPA3 S100PBP ZBTB1 SMARCA2 ATG12 DENND1C TMCC1 DNAJB12 CD1A KDM3B SENP5 P2RX5 SMCP MRPS10 TRMT1L FAH LARP1 BRD7P3 PTPN3 SNX10 UBE2I UROS RSRC2 PIERCE1 CHD9
SH2D2A PIP4K2C HIP1 GABARAPL2 OR7A5 COLGALT1 HPS1 LAMA5 MTX2 RAP2B GSTZ1 MAPK1IP1L COX15 MMACHC ZNF410 PCNT CASP8 SEC62 HTATIP2 MYOD1 GSE1 ZC3H4 HGH1 DHRS7 UQCRQ
DESI1 RAPGEF5 ITGB1BP1 LAMTOR2 FAM168B PARL GHITM WDR5B LSM6 ANXA4 KMT5B PSME3IP1 H2BC7 HAUS6
